immunodeficiency 84
Rattus norvegicus, Rat Genome Database disease ontology annotations

A primary immunodeficiency disease that is characterized by recurrent sinopulmonary infections from childhood associated with low levels of B cells and impaired early B-cell development and that has material basis in heterozygous mutation in the IKZF3 gene on chromosome 17q12-q21.

Identifier: DOID:0061054
Synonyms: IMD84
Parent terms: is a autosomal dominant disease; is a primary immunodeficiency disease
Evidence codes: ISO sequence orthology

Genes annotated directly (1):
- Ikzf3 (IKAROS family zinc finger 3): ISO from OMIM; ISO from ClinVar PMID:25741868
